Set: PMC8933915-12935 2022 2542 MOESM7 ESM.xlsx-unique Genes MDA MET Vs MDA CTR-Unnamed 10 MET
Species: Homo sapiens
Database: Enrichr library Rummagene kinases
Study: PMC8933915
Set type: gene sets mined from supplementary tables of open-access papers
Resource: https://rummagene.com/

Genes (444):
CTAGE4, ZNF431, PRKAB1, LINGO1, CBX6, SLC25A26, CTAGE15, KIR2DS3, KIR2DL5B, KLHDC4, MIA2, MSH2, ZNF506, ZNF726, ZBTB24, WDCP, EXOSC2, TLE1, CYSRT1, DDX17, NDC1, CEP72, RAB28, YAE1, MRM2,
SCYL3, UTP4, ZNF679, SLC35E3, SNAI2, MGST1, MRFAP1L1, HGH1, TAS2R19, DCLRE1C, HSF2BP, SRRD, TTBK1, TFAM, SMARCAD1, RAD51, ZNF735, SURF2, ASNSD1, GEN1, BRF1, ZSCAN5A, TAF6L, VAPB, EXO1,
GDPGP1, ADORA2B, ZNF708, MON1A, SRSF1, RRS1, UTP14C, MFAP3, LGALS2, CTDSP1, LYSMD4, SKA3, FAM86B1, LRRC37A2, CENPE, SYNM, CTAGE9, GCC2, CENPO, TRAPPC10, HEATR5A, C1QTNF3, ALG5, ZNF90, ELAC1,
MTBP, SPDL1, POLA2, MRPS7, MYL1, DERPC, KIR3DL3, CTDP1, KCNQ5, UTP23, QRICH2, ORC6, UTP20, NKAPD1, MSGN1, KIR2DS1, MCM9, NRP1, TAS2R20, MTRFR, SLC25A44, ZSCAN5B, EME2, TGS1, HRCT1,
SPRTN, TUBB4B, RIBC2, TECPR2, VANGL1, WASHC5, CALHM5, MSH6, TMEM217, TAS2R46, MRPL15, EFCAB5, STK38, TMEM217B, OIP5, LANCL2, UTP14A, B3GALT6, ZNF728, WDR3, ANKRD16, GINS1, KIR2DL5A, GOLGA1, ATMIN,
HNRNPM, XRCC2, ZNF880, SLC25A24, PKD2, ADAMTS4, SMG8, ZNF268, TRAK2, PRMT7, CSK, AQP2, NOL11, TBC1D24, BLTP2, HYLS1, LYPD4, PYCR3, ZNF722, TRPM7, SETX, LRRC37B, ZSCAN5C, SLC27A3, TOE1,
NDOR1, ZNF512B, GNRH1, NAT2, RTKN2, MALT1, PROSER1, ZNF804A, DBF4, PPP2R1B, ZNF665, AMIGO2, AFG3L2, ZNF780A, CYREN, DISP1, ZFP82, LMO2, ZNF117, ARHGAP31, KRT7, THEM4, SPC25, SRSF6, CHAMP1,
HAUS6, HOXB7, SETMAR, ADGRD1, UMPS, ZNF729, KIN, CHRNA4, TPTE2, DNAH5, TRIM27, SETD1A, POLR3H, KIR3DL1, C2CD3, TPH1, ZNF486, LSG1, PPP1R10, THAP7, SF3B4, NPAT, SH3BP5L, ZNF107, THAP11,
CTDSPL, FGF8, RAD54L, KIR2DL2, ZC3H4, ANKRD52, CTPS1, EDEM3, POLR3B, LRRC37A, SH2D4A, L3MBTL2, SLC9A2, UNC50, GTF2H3, CHTF8, FLRT2, RIPK1, ERGIC1, NOP14, POP4, TRAM2, TAS2R50, TM2D2, ZNF208,
ZNF91, CASP8AP2, NOL6, UBXN8, EIF3J, POLR1A, CTAGE6, DGCR8, KIR2DL1, NIPAL1, MKKS, ALG1, KIR2DP1, PTER, PRMT6, EDNRB, MOCS3, KCNMB3, RHOBTB2, SSTR3, FLYWCH1, TADA2A, NXF1, APC, PRICKLE1,
GRWD1, MOB3A, KIR2DL3, TAS2R33, TAS2R30, TAS2R31, CCNE2, MMACHC, TMEM209, LTO1, TAS2R43, ZNF354C, OBSCN, CCNY, RANBP2, STARD7, DEFB113, DHRSX, ROCK2, CDC7, LACTB2, ERG, ZNF780B, KIR3DS1, TSEN2,
ERCC6L2, ALDH1A2, COA7, TAS2R45, SLC30A6, BRCA2, PLAC8L1, ZNF558, CENPQ, URM1, RFXAP, CIAPIN1, CD3E, NAALADL1, ZMYM1, NCLN, CCDC150, CFAP73, MTFR1, ERCC6L, TM4SF19, TRIM21, KIR2DS5, ADGRV1, CLN6,
DBR1, NAT1, ZNF367, HIBADH, KIR2DL4, EIF5, FAM111A, NOP58, AIMP2, WDR73, TARDBP, HAP1, ZNF557, PTRH2, ZNF600, PDGFC, LRIF1, WDR5B, CPTP, IL9R, ZNF347, PRPF40B, CTAGE8, ZSCAN5DP, LRRC37A3,
CDC6, NIFK, ZNF716, FAM135A, NKX6-2, CENPN, URB2, WDR37, PCARE, ELP6, ZFP30, DOLK, ZNF35, CRYGS, PRIMPOL, MRPL1, ALG2, PHAF1, SMURF2, RARS1, TBCC, NOL9, CTAGE1, KIR2DS2, U2AF2,
NAA40, SLC38A4, CHAF1A, REXO4, ZNF484, KIFBP, GXYLT1, ZNF99, TIMM10, CCNF, KIF24, CARD6, DPY19L3, KIDINS220, ZNF490, SLC38A12, RNF40, TRMT6, ADAMTS12, ZNF239, PSPC1, HCCS, SF1, KIR3DP1, ZNF732,
LAIR1, DCP1B, CHAC1, KIR2DS4, WDR74, PIGW, SLC35A5, FOXRED2, TFIP11, ZNF718, PIBF1, CUL5, SFXN5, LAIR2, SLC27A4, SLC45A4, PDPR, IMP3, MRTO4, RRP36, ALG6, SLC35C1, SGTA, ISLR, H2AC25,
MAX, BRCC3, ADAT1, MRPS18B, ZNF595, OGFOD1, CCDC18, GINS3, TIPIN, LEFTY2, FAM86B2, ALG1L2, BAG1, NCOA5, STIM2, MRFAP1, COL11A2, ZNF518B, ZNF12, GPR75, RNF25, TPTE, RIOX1, TAS2R36, CYP2R1,
CYS1, SMIM12, KAZN, PCNT, GPR52, INTS5, ZNF493, ZNF160, AP5M1, TRIM26, FAIM, ANKRD26, EEF2KMT, PHF23, GTPBP10, MCAT, KIR3DL2, PADI6, THADA
